Organism: Homo sapiens
Source: miEAA, miRTarBase mature

microRNAs (26):
- hsa-miR-5001-3p
- hsa-miR-5704
- hsa-miR-5692b
- hsa-miR-1248
- hsa-miR-6829-3p
- hsa-miR-4747-3p
- hsa-miR-6764-5p
- hsa-miR-410-3p
- hsa-miR-5699-5p
- hsa-miR-374b-5p
- hsa-miR-6840-3p
- hsa-miR-6791-3p
- hsa-miR-1295a
- hsa-miR-6507-5p
- hsa-miR-874-5p
- hsa-miR-190a-3p
- hsa-miR-124-3p
- hsa-miR-6778-3p
- hsa-miR-5011-5p
- hsa-miR-1277-5p
- hsa-miR-374a-5p
- hsa-miR-6836-3p
- hsa-miR-369-3p
- hsa-miR-1915-3p
- hsa-miR-4726-3p
- hsa-miR-5692c

microRNA set: MFAP5
